Colon Colo-205 BTO:0000179 12h P003893-1
Homo sapiens, Enrichr library ProteomicsDB 2020

Set type: proteins with high abundance in a cell line or tissue by mass spectrometry
Resource: https://www.proteomicsdb.org/

Genes (183):
STYXL2, HMGB1, LGALS3BP, LMTK2, SDCBP2, RXRA, MUC13, UCHL3, ARHGAP39, H1-5, KRT6B, PDCD6, GCLC, MGA, CSTB, MYO5B, LAD1, GALNT3, CDC42EP4, GLB1L2, HKDC1, CALML3, BCOR, KRAS, PLXNB1,
DIAPH3, NDFIP2, BARD1, C2orf72, ALDH1A1, UTS2, CBFA2T2, SREBF2, ANXA4, GTF2IRD1, SLC7A5, ENTPD5, AKR1D1, FAM32A, HSPA12A, RAB20, MSI2, TBX3, REST, PLS1, FRK, RPL17, ILF2, RPS10, MGST2,
KRT19, ANKS4B, PNMA2, FBXO11, CSNK2A1, AKR1C3, COX6A1, DPEP1, GMDS, NDEL1, TEP1, DCD, SLC6A6, RPS8, SYPL1, GABARAP, ALG3, S100P, TPCN1, LPCAT1, EIF3M, NME1, VIL1, ARL4C, SENP6,
CSE1L, TPT1, CNBP, SPCS1, ACP3, TTC39B, CST3, TECR, RNASEL, CALML5, RAB11A, HMGCS2, HSPH1, QPCT, SLC67A1, EVI5, REEP4, PHF21A, LYST, SLC1A5, GLO1, GPR180, ZBTB2, PRR15L, PEDS1,
SIK2, COX7A2, VMP1, FOXP4, UGT1A6, MBNL2, NUCB2, TMUB2, ATP8B1, KRT8, USP40, ALG5, TRERF1, SDC1, EPHB2, RGL2, RTTN, SNX14, MVP, NAV2, TGM3, LARP6, SORBS1, PPP1R1B, TMEM41B,
TMEM62, RPS25, AHDC1, DNAJC3, TNRC18, PLXNA2, ALDH3A1, TNRC6C, RPL15, CLEC11A, LATS1, MUC1, ITGB8, TMEM164, FAAP100, TALDO1, MLX, SDHAF2, SERPINB5, STARD13, KPNA4, AKR1B10, DGAT1, GPX2, ANO1,
GPA33, HNRNPF, CHMP4B, POLI, EFHD2, UCK2, CYP27A1, CASZ1, KDM6A, PSME3, EPC1, CYB5A, JUND, RPS27, ANKRD10, NACA, FCER1G, TNS4, FAM162A, CRIPT, GFPT1, TEFM, KLK6, ADAT1, ALDH3A2,
ITGB4, YWHAB, PHF12, CLEC3B, ITPKA, TTC21B, TM9SF2, KRT18
